Compound: ammonia
Species: Homo sapiens
Database: DSigDB
Evidence: text mining of abstracts

Genes named with it (162):
- TRAPPC9: PMID 25079261, 21717743, 22386626, 20965722, 22330422, 21118559
- IL6: PMID 22646055, 24691936, 23084463, 23084463, 21431789, 22883217
- AQP4: PMID 24073303, 23180003, 23180003, 20819573, 23022607, 23022607
- MAS1: PMID 22434024, 20707159, 20552992, 24316534, 21607278, 23716505
- PAH: PMID 22544172, 20821431, 23589270, 23910161, 23123113, 23999161
- HSD17B4: PMID 21147528, 23111006, 20382580, 24422428, 20060561, 21605618
- SLC9A7: PMID 23389109, 19923413, 22088435, 23678031, 23678031, 20484819
- PM20D1: PMID 20097174, 22402285, 20452409, 23894642, 24888247, 23776373
- RHO: PMID 20471280, 23178694, 23539459, 21154559, 22974000
- NT5C2: PMID 22037469, 22071197, 24158390, 21413787, 21827625, 24434004
- AURKB: PMID 21494711, 22185593, 21779428, 21779428, 22160262, 20804594
- APP: PMID 20176482, 22560566, 21795681, 24014151, 23344193
- LYZ: PMID 20451360, 24655207, 24378713, 20939555, 24256441, 21988207
- CYP2C8: PMID 21614669, 21134830, 22019468, 23010963, 23770120
- MAOB: PMID 21844327, 23793344, 21331292, 21277784, 19651103, 21194811
- DSC2: PMID 23154799, 21382407, 22251439, 22283679, 23379507, 24750734
- EMP1: PMID 20709347, 21428279, 23647175, 24525216, 24185703
- IGLL1: PMID 23925187, 23923777, 20630233, 23643960, 21724942, 22946173
- IL1B (interleukin 1 beta): PMID 20217200, 20217200, 20100858, 20100858, 20594263
- PRL: PMID 24813267, 24813267, 23976998, 22051569, 22750116
- SMC3: PMID 20358822, 24597040, 21529894, 23117522, 22673399, 22446973
- ACACA: PMID 21491979, 20049599, 20143356, 22805809, 22828794, 23681643
- XCL1: PMID 21514476, 21487199, 23995944, 23657360, 22050608, 21085199
- ATP1B1: PMID 23389109, 22126060, 22126060, 20868747, 22309504, 22544049
- MALAT1: PMID 20143356, 21681085, 23274958, 23564225, 20700582, 24669222
- PMP2: PMID 22506896, 20645324, 22373889, 24471486, 21500305, 22897292
- AGT: PMID 24829505, 23720285, 20482828, 22558413, 20852637, 20061926
- NHS (NHS actin remodeling regulator): PMID 22677315, 24581440, 21678975, 25021522, 22493610
- HPD: PMID 20584978, 22275005, 20868747, 21710148, 19834967, 24610848
- XDH: PMID 20084674, 20434782, 21219207, 21219207, 21992452, 22300646
- MINDY3: PMID 23022520, 23565095, 21723419, 22819806, 21989837, 22660782
- ADSL: PMID 23430928, 22901741, 21329179, 25059041, 20236848, 23403242
- ASRGL1: PMID 20423302, 23544711, 22321377, 21305874, 23718781, 21854356
- GPX1: PMID 22975222, 24394197, 24782169, 25049853, 20434782, 19778526
- KSR1: PMID 22961926, 24573802, 24716667, 22271751, 24185847, 22958104
- SLC7A1: PMID 22890976, 23914722, 23819294, 21710148, 20668960, 22975222
- FEZF1: PMID 22539355, 22732933, 24154946, 23901516, 23297088
- F9: PMID 22078345, 24453866, 20179021, 24445730, 23209112, 21870121
- SLC12A1: PMID 19923413, 22179410, 23281477, 21048022, 19923414
- HBB: PMID 24952345, 22178914, 20162361, 20528678, 21994139, 21637056
- TNNT1: PMID 21261282, 22935379, 23877126, 21967647, 21898624
- CSN2: PMID 22850079, 22993110, 24510707, 24647394, 24146974, 21802987
- NAGS: PMID 21207059, 23791308, 23894642, 21941437, 24888247, 21757002
- GLUD1: PMID 24603713, 21678975, 22155552, 21756354, 21073125, 21903295
- CASP3: PMID 22359358, 21247434, 23343352, 20112034, 21805646, 24223741
- NLN: PMID 22571816, 23053006, 21757699, 21368153, 23387470, 21680869
- PC: PMID 23966981, 20550580, 21624497, 24625793, 21621574, 21618469
- F3: PMID 22562120, 23623108, 22983592, 20524194, 21644579, 23971518
- COX8C (cytochrome c oxidase subunit 8C): PMID 22031559, 22459840, 21605618, 24751552, 21437901
- PI3: PMID 24154946, 23303750, 21702477, 23964514, 21046787, 20947089
- VEGFA: PMID 21563304, 22888520, 21745297, 23539459, 24223741
- ATP1A3: PMID 23825341, 21366715, 19854985, 19854984, 19879002, 20714675
- HLA-DMA: PMID 24068497, 22185572, 24968236, 22667756, 24963535, 22352424
- SLC25A13: PMID 22066084, 23617280, 23617280, 22882336, 24182831, 24182831
- LDHA: PMID 23030391, 22126060, 24739670, 21726667, 22071197, 24919611
- AFP: PMID 20041263, 20382580, 21190596, 24052474, 20739084, 24491001
- BBS9: PMID 20875734, 23246758, 24792532, 23451526, 24798125, 23057688
- CYGB: PMID 23179850, 23148238, 22610824, 19494481, 21134830, 20607619
- NRG1: PMID 20971889, 22443948, 19781828, 22038992, 20232156, 23020124
- TAS2R62P: PMID 19703528, 19756846, 22940418, 21462921, 21205212, 23961206
- ADA (adenosine deaminase): PMID 23029824, 20399005, 23389721, 24640437, 22623885
- NFKB2: PMID 20942959, 20431987, 22609932, 22285152, 23610585
- TGM2: PMID 22653499, 22160262, 22160262, 21910960, 20112034, 20112034
- ALB: PMID 22568387, 19845461, 21842139, 23179850, 21726099, 22564613
- KAT8 (lysine acetyltransferase 8): PMID 24145623, 23305323, 20537655, 20825199, 21970728, 24407665
- APTX: PMID 22403578, 23624046, 22959489, 22893953, 21253721, 19798039
- SHBG: PMID 21397351, 23111006, 22304623, 22133888, 21844327, 21844327
- LCN1: PMID 20629375, 24526880, 20828888, 23733912, 24082694, 23839972
- EGF: PMID 20579729, 22564611, 20447429, 22983091, 24148289
- KLK8: PMID 24969371, 21519605, 20925343, 21258384, 21830772, 21247162
- REG3A (regenerating family member 3 alpha): PMID 22037469, 24280072, 19821138, 22958401, 22623885, 20133434
- GTF2A1L: PMID 22047188, 20369813, 21703173, 19728734, 20498940, 21114313
- OPTN: PMID 22976037, 23022520, 21546306, 22133888, 22533675, 23892059
- REXO1L1P: PMID 20434782, 19778526, 20200489, 21922254, 24580146, 22864532
- POLD4: PMID 21905739, 20819573, 24705837, 21636647, 24880230
- PCNA: PMID 24691936, 24023489, 24223741, 22357743, 23954692
- GYPE (glycophorin E (MNS blood group)): PMID 21434773, 19796502, 23611809, 23611809, 23231960, 21612962
- KRT6B: PMID 22208392, 23507790, 23474258, 22544172, 22252334, 20185144
- SH3PXD2A (SH3 and PX domains 2A): PMID 23097129, 22624389, 22258683, 21930919, 20646732, 23091354
- SLC43A2: PMID 21586647, 24626429, 20404084, 23531205, 20373878
- TRIP10: PMID 24338053, 21586647, 24626429, 22100238, 24129576, 23256751
- KCNJ3: PMID 21576844, 24043214, 23261602, 20673944, 24200001, 22836297
- CXCR1: PMID 23249438, 22314870, 23578034, 20369167, 24702671, 22871285
- SOD1: PMID 22382534, 24455949, 22505717, 23217569, 23016946, 22580067
- CYREN: PMID 24299611, 22911787, 22912746, 23564221, 23849331, 23308163
- PGP: PMID 20700582, 22828794, 23896166, 20957999, 23110389, 21780774
- GCG: PMID 20333478, 22360430, 22972470, 20599702, 20599702, 23299935
- CDT1: PMID 20671028, 22457395, 24166085, 24382264, 24382264
- PARN: PMID 22882277, 24352547, 23381797, 22565274, 24575240, 24115616
- NR4A3: PMID 21420141, 22498574, 23582314, 20557998, 21902027, 20694238
- ACHE: PMID 22619673, 23802426, 22818849, 22343626, 24913851, 23044263
- RASGRF1: PMID 21733083, 20955659, 20071143, 21190596, 23301992, 24052474
- PNPLA4: PMID 20692317, 22488875, 24657507, 22975440, 22942686, 23983663
- ALLC (allantoicase): PMID 25020232, 22869547, 21870121, 24417435, 20038185
- PRSS27: PMID 24212684, 19404682, 24140853, 24581277, 20227741, 22466580
- JUP: PMID 22035079, 20053634, 20026075, 22991778, 22189774, 20504761
- GRID1: PMID 21932603, 23295286, 23420347, 22709674, 24515454, 24945279
- AQP8: PMID 22192778, 20132793, 20132793, 22622463, 22622463, 24642373
- DLD: PMID 23201528, 20681538, 22047825, 21699903, 21282368, 23995961
- CX3CR1: PMID 22836190, 22728097, 22972470, 22972470, 23010456
- ISYNA1: PMID 20657467, 22906878, 22466354, 23352768, 20217200, 20100858
- DNER: PMID 19837510, 23142012, 21507421, 24914604, 20185144, 21683520
- SLC12A2: PMID 22179410, 24069137, 20802117, 21056502, 20336356, 23880158
- ARID4B: PMID 23077191, 22556357, 20149231, 21789887, 20071143, 23756281
- PDXP: PMID 21664990, 22505717, 23039077, 20919991, 24374473, 24704447
- INS: PMID 20823668, 23077195, 24342682, 22836190, 22405902, 22564611
- PRDX2: PMID 20868747, 21879558, 24126825, 24051547, 22020288
- MPO: PMID 23819294, 24294498, 24341281, 22484329, 24092011, 22099536
- TUBE1: PMID 21360819, 20973492, 21955454, 20579891, 21820383, 21805646
- HSD17B6: PMID 22799213, 24077726, 24205176, 23524666, 20630732, 23455621
- CBX8: PMID 20013770, 24726440, 24880230, 21167595, 24245541
- ERBB2: PMID 21443905, 22664266, 21097428, 21097428, 23143677
- ATP8A2: PMID 21833868, 23399365, 22389370, 24588641, 21036584, 23294884
- DECR1: PMID 22618239, 19940198, 22037469, 22150075, 20875425, 20431987
- NPHS1: PMID 20539872, 21507421, 24394197, 24602818, 22333514, 20373878
- PSMA7: PMID 20961068, 22964036, 24864245, 21748189, 22488332, 20579891
- NUCLEOLIN: PMID 21780289, 23283776, 24019993, 24115758, 22658295
- POMC: PMID 22662152, 23332976, 22664266, 24711748, 24810446, 24025143
- DDR2: PMID 23624175, 24068969, 24158390, 21542606, 21673963, 24684440
- SLC25A16: PMID 21839821, 24422429, 21322531, 22138032, 22775346, 24382680
- PUDP: PMID 22571816, 21214879, 24657507, 20121452, 23983663, 24177215
- HAO1: PMID 23553651, 21576859, 23277575, 22319517, 24862953
- GGT2P: PMID 20498940, 20434782, 23922879, 24574736, 20151871
- CYP2B6: PMID 20669140, 20200233, 20333478, 22185593, 20652542, 24351842
- APRT: PMID 22677315, 22916930, 21161045, 19900420, 20712618, 19821138
- TBX1: PMID 21321736, 22846216, 20639115, 23646735, 21920510, 24528753
- DPP4 (dipeptidyl peptidase 4): PMID 23023197, 20838887, 22806990, 22078234, 20000418, 20000418
- AKR1B1: PMID 24566040, 23341101, 24669668, 21658005, 23611252, 20573408
- MTOR: PMID 20424262, 22000664, 23520577, 22013925, 24300666, 21690395
- PPT1: PMID 21179956, 21472584, 21472584, 21200438, 22840007, 24967301
- IL10 (interleukin 10): PMID 22666171, 20849805, 22562469, 23354406, 22876725, 20594263
- PVALB: PMID 22359332, 24338718, 21524057, 21250678, 22876725
- CFB: PMID 23573931, 24757090, 24557153, 23810990, 24517544, 20830911
- IL2: PMID 24906083, 23168019, 21761737, 21034363, 20412874
- CYCS: PMID 24062734, 21682764, 22103544, 21805646, 22137029
- MTG1: PMID 21351746, 22038055, 22155552, 20332361, 21600947, 20348921
- GCK: PMID 20451319, 21195601, 22166957, 19879749, 19967419, 21321054
- AATF (apoptosis antagonizing transcription factor): PMID 20665311, 23802426, 21925701, 22818849, 22818849, 22152318
- CSF2: PMID 24517223, 20399005, 22473243, 23354406, 21113738, 23029725
- IKBKG: PMID 21130133, 22519530, 21896305, 24529545, 22197591, 23992455
- PHETA1: PMID 24222082, 24724828, 22112565, 22013925, 22329134, 24927348
- SLC52A2 (solute carrier family 52 member 2): PMID 22505998, 22365563, 23867168, 23188156, 23140885, 20122837
- FBN1: PMID 20031247, 23209112, 20406775, 22133298, 22232626, 24552868
- SLC17A5: PMID 20708059, 20943084, 20498940, 23384996, 20204907, 22152318
- ASS1: PMID 22293354, 23348951, 22768672, 24131980, 24131980, 24131980
- GMPS (guanosine monophosphate synthase): PMID 23104439, 22505415, 19900465, 21827625, 23816837, 24434004
- WDTC1: PMID 23889343, 22155552, 21486042, 21081505, 24821541, 23420347
- SLC25A20: PMID 24641594, 22762954, 24433342, 20034557, 20074741, 23581237
- PRCP: PMID 23013229, 20583057, 21830772, 20095648, 22528041, 23297088
- PRSS3: PMID 22645765, 21212787, 23572259, 21710555, 23335428, 21770448
- HLP: PMID 20041263, 20022493, 19883207, 20719066, 23387413, 22719943
- TNF: PMID 20424262, 22883217, 22562469, 20014275, 22696872, 22696872
- NDUFA5: PMID 22459692, 22514553, 24278469, 24083346, 20056607, 20204549
- SNRPB: PMID 21330712, 22130081, 22104095, 21359535, 21131019, 21705208
- GP6: PMID 20159856, 23603908, 23603908, 23166034, 23166034
- TXN: PMID 23020124, 23893992, 22436155, 19854985, 22692882, 19854984
- PLXNA3: PMID 22510489, 21749061, 22763285, 21311352, 21478012, 22451350
- CYLD: PMID 20402466, 24473403, 20376823, 20392120, 21411194, 21505806
- GFAP (glial fibrillary acidic protein): PMID 20819573, 21780187, 20217200, 23361961, 20609302, 24382264
- HMOX1 (heme oxygenase 1): PMID 22469252, 21748779, 24693424, 20217200, 23742109, 23670786
- IGLL3P: PMID 24592446, 25049807, 24140689, 22013925, 22863090, 20204476
- EREG: PMID 20458404, 23685803, 23435476, 20544555, 22508419, 20949224
